SEC61B
Homo sapiens, miEAA, NPInter mature

microRNAs (23):
- hsa-miR-144-3p
- hsa-miR-3134
- hsa-miR-411-3p
- hsa-miR-3140-3p
- hsa-miR-668-3p
- hsa-miR-193b-3p
- hsa-miR-133a-3p
- hsa-miR-133b
- hsa-miR-199b-3p
- hsa-miR-324-3p
- hsa-miR-432-3p
- hsa-miR-224-3p
- hsa-miR-1248
- hsa-miR-409-3p
- hsa-miR-199a-3p
- hsa-miR-629-3p
- hsa-miR-92a-1-5p
- hsa-miR-34c-3p
- hsa-miR-379-3p
- hsa-miR-4259
- hsa-miR-1246
- hsa-miR-3147
- hsa-miR-1238-3p
